autosomal recessive intellectual developmental disorder 6
Homo sapiens, Rat Genome Database disease ontology annotations

An autosomal recessive intellectual developmental disorder that has material basis in homozygous mutation in the ionotropic glutamate receptor-6 gene (GRIK2) on chromosome 6q16.

Identifier: DOID:0081182
Synonyms: INTELLECTUAL DISABILITY, AUTOSOMAL RECESSIVE 6; Mental Retardation, Autosomal Recessive 6; MRT6
Parent terms: is a autosomal recessive intellectual developmental disorder
Evidence codes: EXP inferred from experiment; IAGP association of genotype and phenotype

Genes annotated directly (1):
- GRIK2 (glutamate ionotropic receptor kainate type subunit 2): EXP from CTD; IAGP from ClinVar; IAGP from OMIM
